# multivesicular body assembly

Organism: Xenopus laevis
Source: Gene Ontology annotations
Aspect: biological process
Evidence codes: IEA electronic annotation

The aggregation, arrangement and bonding together of a set of components to form a multivesicular body, a type of late endosome in which regions of the limiting endosomal membrane invaginate to form internal vesicles; membrane proteins that enter the internal vesicles are sequestered from the cytoplasm.

Genes annotated directly (2):
- vps37b.L (VPS37B, ESCRT-I subunit L homeolog): acts upstream of or within, IEA
- vps37b.S (VPS37B, ESCRT-I subunit S homeolog): acts upstream of or within, IEA

Identifier: GO:0036258
Synonyms: multivesicular body biogenesis; MVB biogenesis; MVB formation
Parent terms: is a multivesicular body organization; is a organelle assembly
